Organism: Mus musculus (genes given as human orthologs)
Source: Harmonizome dataset WikiPathways Pathways 2014
Set type: pathway

Genes (37):
AR, ESR1, ESR2, ESRRB, HNF4A, NR0B1, NR1D2, NR1H2, NR1H3, NR1I2, NR1I3, NR2C2, NR2E1, NR2F1, NR2F2, NR2F6, NR3C1, NR4A1, NR4A2, NR5A1, NR5A2, PGR, PPARA, PPARD, PPARG,
RARA, RARB, RARG, ROR1, RORA, RORC, RXRA, RXRB, RXRG, THRA, THRB, VDR

Set: Nuclear Receptors(Mus musculus)
Link: http://www.wikipathways.org/instance/WP509_r69979
